# ligase activity, forming phosphoric ester bonds

Organism: Xenopus laevis
Source: Gene Ontology annotations
Aspect: molecular function
Evidence codes: IEA electronic annotation

Catalysis of the joining of two molecules, or two groups within a single molecule, via a phosphoric ester bond, with the concomitant hydrolysis of the diphosphate bond in ATP or a similar triphosphate.

Genes annotated directly (2):
- rtcb.S (RNA 2',3'-cyclic phosphate and 5'-OH ligase S homeolog): enables, IEA
- rtcb.L (RNA 2',3'-cyclic phosphate and 5'-OH ligase L homeolog): enables, IEA

Further genes annotated to more specific terms (4):
lig1.L, lig3.L, lig4.L, rtca.L

Identifier: GO:0016886
Parent terms: is a ligase activity
Child terms with annotated genes: DNA ligase activity (3); RNA-3'-phosphate cyclase activity (1); RNA ligase activity (2)
